GO term: adiponectin-activated signaling pathway
Species: Gallus gallus
Database: Gene Ontology annotations
Description: The series of molecular signals initiated by adiponectin binding to its receptor on the surface of a cell, and ending with the regulation of a downstream cellular process, e.g. transcription.
Identifier: GO:0033211
Synonyms: adiponectin-mediated signalling pathway
Parent terms: is a hormone-mediated signaling pathway; is a cytokine-mediated signaling pathway
Aspect: biological process
Evidence codes: IBA biological aspect of ancestor; IEA electronic annotation

Genes annotated directly (4):
- ADIPOR1 (adiponectin receptor 1): involved in, IBA; IEA
- APPL2 (adaptor protein, phosphotyrosine interacting with PH domain and leucine zipper 2): involved in, IEA
- ADIPOQ (adiponectin, C1Q and collagen domain containing): involved in, IEA
- PRKAA2 (protein kinase AMP-activated catalytic subunit alpha 2): involved in, IEA
